# PLAG1 (PLAG1 zinc finger) (part 1 of 2)

Organism: Homo sapiens
Source: TFLink, small- and large-scale evidence

Targets (4667):
AAAS, AAK1, AAMP, AARS1, AARS2, AATF, ABAT, ABCA5, ABCA7, ABCB6, ABCB8, ABCB9, ABCC11, ABCC4, ABCC6, ABCC8, ABCD1, ABCF1, ABCF3, ABCG2, ABHD14B, ABHD16A, ABHD17A, ABHD17B, ABHD4,
ABHD5, ABHD8, ABI3, ABR, ACAA1, ACACA, ACAD9, ACADSB, ACAP1, ACAP2, ACAP3, ACAT2, ACBD4, ACBD6, ACCS, ACHE, ACO2, ACOT11, ACOT7, ACOX1, ACP1, ACP5, ACRBP, ACSF2, ACSL3,
ACTB, ACTG1, ACTL8, ACTMAP, ACTN1, ACTN2, ACTN3, ACY1, ACY3, ACYP2, ADAM10, ADAM11, ADAM8, ADAMTS10, ADAMTS3, ADAMTS4, ADAMTS6, ADAMTS7, ADAMTSL4, ADAMTSL5, ADAR, ADARB1, ADARB2, ADAT3, ADCK1,
ADCK5, ADCY3, ADCY6, ADCY7, ADCY9, ADGRD1, ADGRE3, ADGRL1, ADGRV1, ADIPOR2, ADISSP, ADK, ADNP, ADNP2, ADORA2A, ADPGK, ADPRM, ADSL, AEN, AFF4, AFG1L, AFG3L2, AFMID, AGA, AGFG2,
AGO1, AGO2, AGPAT1, AGPAT3, AGRN, AGTPBP1, AGTRAP, AGXT2, AHCYL2, AHI1, AIDA, AIF1, AIMP1, AIRIM, AK6, AKAP1, AKAP10, AKAP11, AKAP12, AKAP19, AKAP7, AKIRIN1, AKR1A1, AKR7A2, AKT1S1,
AKT2, AKTIP, ALAD, ALAS1, ALDH18A1, ALDH1A2, ALDH1L1, ALDH2, ALDH3A2, ALDH3B1, ALDH4A1, ALDH5A1, ALDH6A1, ALDOA, ALDOC, ALG1, ALG13, ALKAL2, ALKBH2, ALKBH4, ALKBH5, ALS2CL, AMDHD2, AMER3, AMIGO1,
AMN, AMPD2, AMPD3, ANAPC1, ANAPC13, ANAPC2, ANAPC4, ANAPC5, ANAPC7, ANGEL1, ANGPTL2, ANK1, ANKHD1, ANKHD1-EIF4EBP3, ANKLE2, ANKMY1, ANKMY2, ANKRA2, ANKRD10, ANKRD11, ANKRD12, ANKRD16, ANKRD17, ANKRD27, ANKRD28,
ANKRD29, ANKRD31, ANKRD33, ANKRD36, ANKRD37, ANKRD42, ANKRD50, ANKRD54, ANKRD9, ANLN, ANO10, ANO7, ANO9, ANP32B, ANXA4, ANXA6, ANXA7, AOPEP, AP1G1, AP1M1, AP1S2, AP3B2, AP3D1, AP3M1, AP4M1,
AP4S1, AP5S1, AP5Z1, APBB1, APBB3, APC, APC2, APEX1, APH1A, APIP, APLP1, APLP2, APOE, APOLD1, APP, APPL1, APPL2, APRT, APTX, AQP10, ARAP1, ARAP3, ARF1, ARF4, ARFGAP1,
ARFGEF2, ARFGEF3, ARHGAP12, ARHGAP21, ARHGAP22, ARHGAP23, ARHGAP25, ARHGAP27, ARHGAP28, ARHGAP4, ARHGAP40, ARHGAP45, ARHGDIA, ARHGEF10, ARHGEF11, ARHGEF16, ARHGEF17, ARHGEF25, ARHGEF3, ARID1A, ARID1B, ARID3A, ARID4A, ARID4B, ARID5A,
ARIH2OS, ARL16, ARL2, ARL2-SNX15, ARL3, ARL4A, ARL6IP4, ARMC1, ARMC10, ARMC6, ARMC9, ARMCX3, ARMCX4, ARMCX6, ARMH1, ARPC4, ARPC4-TTLL3, ARPC5, ARPP19, ARRB2, ARRDC1, ARRDC2, ARRDC3, ARRDC4, ARSA,
ARSG, ART5, ARX, ASAH1, ASAH2B, ASAP3, ASB13, ASB7, ASF1B, ASPDH, ASPH, ASPHD1, ASPNAT, ASPSCR1, ASS1, ASXL1, ASXL2, ATF1, ATF4, ATF6B, ATG10, ATG14, ATG3, ATG4A, ATG4B,
ATG4D, ATG5, ATIC, ATL2, ATOH8, ATOSA, ATOSB, ATP11A, ATP13A1, ATP13A3, ATP13A4, ATP1A1, ATP1B2, ATP1B3, ATP2A1, ATP2A2, ATP2B1, ATP2B2, ATP2B4, ATP2C2, ATP5F1A, ATP5MC1, ATP5ME, ATP5MF, ATP5MF-PTCD1,
ATP5PB, ATP5PF, ATP6AP1, ATP6AP2, ATP6V0A1, ATP6V0B, ATP6V0C, ATP6V0D1, ATP6V0E1, ATP6V0E2, ATP6V1A, ATP6V1B2, ATP6V1C1, ATP6V1E1, ATP6V1E2, ATP6V1G1, ATP6V1H, ATP7A, ATP7B, ATP8B2, ATP9B, ATPAF2, ATPSCKMT, ATXN1L, ATXN2,
ATXN3, ATXN7L1, AUNIP, AURKAIP1, AUTS2, AVPI1, AXL, B3GALT6, B3GNT3, B4GALT2, B4GALT4, BABAM1, BACH1, BAG4, BAIAP2, BAIAP2L1, BAMBI, BANF1, BAP1, BAP18, BARD1, BARHL1, BATF, BATF2, BATF3,
BAX, BAZ1B, BAZ2A, BAZ2B, BBC3, BBIP1, BBS9, BBX, BCAM, BCAP31, BCAR1, BCAR3, BCAS3, BCAT1, BCCIP, BCKDHA, BCKDK, BCL2, BCL2L1, BCL2L12, BCL2L13, BCL6, BCL7A, BCL7B, BCL7C,
BCR, BECN1, BEGAIN, BEND6, BEX2, BEX4, BFAR, BGN, BHLHE40, BICD1, BID, BIN1, BIRC2, BIRC6, BIRC7, BKGD, BLOC1S1, BLOC1S6, BLVRA, BMF, BMI1, BMP1, BMP2K, BMP4, BMP6,
BNIP3, BNIP3L, BOD1, BORCS8, BPI, BPNT1, BPTF, BRCA1, BRCA2, BRD2, BRD4, BRD7, BRDT, BRI3, BRI3BP, BROX, BRSK2, BSG, BTBD1, BTBD19, BTBD7, BTBD9, BTF3L4, BTNL9, BUB3,
BUD23, BYSL, BZW1, BZW2, C10orf53, C10orf55, C11orf21, C12orf43, C12orf76, C14orf132, C14orf93, C15orf61, C16orf86, C17orf58, C17orf75, C18orf21, C19orf25, C19orf38, C19orf47, C19orf48P, C19orf53, C1orf216, C1orf53, C1QBP, C1QTNF1,
C1QTNF2, C1QTNF8, C1RL, C2, C20orf204, C2CD2, C2CD2L, C2orf42, C2orf76, C4orf36, C5AR2, C5orf24, C5orf47, C6orf52, C6orf62, C7orf25, C8G, C8orf58, C8orf74, C8orf76, C8orf88, C9orf43, C9orf85, CA8, CABIN1,
CABLES2, CABP1, CACNA1A, CACNA1B, CACNG6, CACTIN, CACUL1, CACYBP, CAD, CADM4, CALD1, CALM1, CALM2, CALM3, CALR, CALU, CAMK1, CAMK2B, CAMK2D, CAMK2N1, CAMKK1, CAMKK2, CAMKMT, CAMLG, CAMSAP2,
CAMTA1, CAMTA2, CANT1, CANX, CAP1, CAPN10, CAPN2, CAPN3, CAPN5, CAPN7, CAPNS1, CAPRIN1, CAPZA1, CAPZA2, CAPZB, CARD19, CARINH, CARM1, CARMIL1, CARMIL2, CARNMT1, CARS2, CASKIN2, CASP8, CASP9,
CAST, CASTOR3P, CATSPERD, CATSPERG, CAV1, CAV2, CBARP, CBFA2T2, CBFA2T3, CBLL1, CBLN1, CBLN3, CBR1, CBX2, CBX3, CBX4, CBX5, CBX6, CBX8, CC2D1B, CCAR1, CCAR2, CCDC102A, CCDC106, CCDC116,
CCDC124, CCDC125, CCDC126, CCDC127, CCDC134, CCDC142, CCDC148, CCDC154, CCDC163, CCDC18, CCDC180, CCDC184, CCDC187, CCDC191, CCDC24, CCDC32, CCDC33, CCDC34, CCDC47, CCDC6, CCDC61, CCDC8, CCDC85C, CCDC86, CCDC88A,
CCDC88C, CCDC9, CCDC91, CCDC97, CCNB1, CCNB3, CCND3, CCNE2, CCNG2, CCNI, CCNT1, CCNY, CCNYL1, CCR7, CCRL2, CCT5, CCT6A, CCT6B, CD164, CD2BP2, CD37, CD46, CD55, CD6, CD63,
CD82, CDC14B, CDC25B, CDC25C, CDC37, CDC42, CDC42BPA, CDC42BPB, CDC42EP1, CDC42EP4, CDC42EP5, CDC42SE1, CDC42SE2, CDC45, CDC50A, CDC73, CDCA3, CDCA4, CDH15, CDH23, CDH24, CDHR2, CDHR3, CDIP1, CDK1,
CDK20, CDK4, CDK5R1, CDK5R2, CDK5RAP3, CDK6, CDK7, CDK8, CDK9, CDKL1, CDKL3, CDKN2AIP, CDKN2C, CDKN2D, CDNF, CDR2, CDV3, CEACAM1, CEACAM19, CEACAM5, CEACAM6, CEBPA, CEBPZOS, CECR2, CELF1,
CELF3, CELSR2, CELSR3, CEMP1, CENPA, CENPC, CENPF, CENPM, CENPN, CENPP, CENPT, CENPU, CEP104, CEP120, CEP162, CEP19, CEP192, CEP295, CEP57, CEP63, CEP83, CEP85, CEP89, CEP95, CERS1,
CERS2, CERS4, CERS5, CERS6, CFAP144, CFAP157, CFAP206, CFAP210, CFAP251, CFAP410, CFAP57, CFAP97, CFAP97D2, CFDP1, CFL1, CFL2, CFLAR, CGN, CHAC1, CHAF1A, CHAF1B, CHAMP1, CHCHD3, CHCT1, CHD1L,
CHD2, CHD9, CHEK1, CHERP, CHFR, CHIC1, CHIC2, CHKA, CHKB, CHKB-CPT1B, CHLSN, CHML, CHMP2B, CHMP3, CHMP4A, CHMP4B, CHMP5, CHRNA7, CHST10, CHSY1, CHTF18, CHTF8, CIAO3, CIC, CILP,
CILP2, CIPC, CIRSR, CISD1, CISD2, CISH, CITED2, CIZ1, CKB, CKS2, CLASRP, CLBA1, CLCF1, CLCN2, CLCN4, CLCN5, CLCN6, CLCN7, CLDN15, CLDN4, CLDND1, CLEC3B, CLIC1, CLIC4, CLK2,
CLK3, CLK4, CLN3, CLN5, CLN6, CLN8, CLOCK, CLPB, CLPSL2, CLPTM1, CLTC, CLU, CLUH, CLYBL, CMC2, CMIP, CMTM3, CMTM7, CMTR2, CNDP1, CNDP2, CNEP1R1, CNGA1, CNIH3, CNNM2,
CNOT4, CNOT6L, CNP, CNPPD1, CNPY2, CNPY4, CNTD1, CNTN2, CNTRL, COA3, COA4, COA7, COCH, COG2, COG5, COL5A3, COL6A2, COL9A3, COLEC11, COLGALT1, COMMD2, COMMD3, COMMD3-BMI1, COMMD4, COMMD5,
COMMD8, COMMD9, COMTD1, COPE, COPRS, COPS3, COPS7A, COPS7B, COPZ1, COQ10A, COQ4, COQ7, COQ8A, COQ8B, CORO1A, CORO1B, CORO1C, CORO2A, CORO7, CORO7-PAM16, COX14, COX19, COX20, COX5A, COX7A2L,
COXFA4, CPD, CPEB1, CPEB2, CPEB4, CPN2, CPNE2, CPNE7, CPPED1, CPQ, CPSF3, CPT2, CR1, CR1L, CRACD, CRB3, CREB3L1, CREB3L4, CREB5, CREBRF, CREBZF, CRIP2, CRIPAK, CRISPLD1, CRLF1,
CRLS1, CROCC, CRTC3, CRY1, CRY2, CRYBG2, CSAG1, CSF1, CSF2RB, CSGALNACT2, CSH2, CSNK1D, CSNK1E, CSRNP1, CSTB, CTBP1, CTBP2, CTCF, CTCFL, CTDNEP1, CTDSP1, CTDSP2, CTIF, CTNS, CTPS1,
CTRB1, CTSA, CTSB, CTSD, CTSF, CTSV, CTSZ, CTTN, CTTNBP2, CTU2, CTXN1, CUL1, CUL3, CUL4A, CUL4B, CUL5, CUL7, CUL9, CUTA, CUX1, CWF19L1, CXorf58, CXXC1, CYB561, CYB5D1,
CYB5R3, CYB5R4, CYBRD1, CYC1, CYFIP1, CYP26A1, CYP2E1, CYP4B1, CYP4V2, CYREN, CYRIB, CYSRT1, CYSTM1, CYTH3, CYTH4, D2HGDH, DACT3, DALRD3, DAXX, DAZAP1, DAZAP2, DBF4, DBI, DBNDD1, DBP,
DBR1, DCAF10, DCAF11, DCAF13, DCAF15, DCAF17, DCAF4, DCAF5, DCAF6, DCK, DCLRE1A, DCPH1, DCTD, DCTN1, DCTN2, DCTN4, DCTN5, DCTPP1, DCUN1D2, DCUN1D4, DDB2, DDIT3, DDRGK1, DDX10, DDX17,
DDX18, DDX19B, DDX31, DDX3X, DDX42, DDX49, DDX5, DDX54, DDX55, DDX59, DEAF1, DECR2, DEDD2, DEF8, DENND1C, DENND2A, DENND3, DENND4B, DENND5B, DENND6A, DENND6B, DENR, DEPDC1, DEPDC4, DEPDC7,
DERL3, DERPC, DESI2, DET1, DEUP1, DEXI, DFFA, DGAT1, DGAT2, DGKQ, DGKZ, DGLUCY, DHCR24, DHCR7, DHDDS, DHODH, DHPS, DHRS12, DHX34, DHX35, DHX37, DHX58, DIABLO, DIAPH1, DICER1,
DIMT1, DIP2B, DIPK1A, DIS3L, DIXDC1, DKKL1, DLG1, DLG2, DLGAP3, DLX1, DLX2, DLX4, DMAC2L, DMGDH, DMKN, DMTN, DMWD, DMXL2, DNA2, DNAAF1, DNAAF10, DNAAF19, DNAAF3, DNAAF5, DNAH14,
DNAH8, DNAI2, DNAI7, DNAJA1, DNAJA3, DNAJB12, DNAJB2, DNAJB4, DNAJB5, DNAJB6, DNAJB9, DNAJC12, DNAJC13, DNAJC16, DNAJC28, DNAJC8, DNAL4, DNALI1, DNASE1, DNASE2, DNLZ, DNM1, DNM1L, DNMT3A, DNMT3B,
DNPEP, DNPH1, DOCK11, DOCK4, DOCK6, DOHH, DOK1, DOK3, DOLK, DOLPP1, DOT1L, DPAGT1, DPF1, DPH1, DPH2, DPH5, DPP3, DPP7, DPP8, DPY19L4, DPYSL4, DRC10, DRC3, DRC4, DRC8,
DRC9, DRG1, DROSHA, DSCAML1, DST, DTD1, DTNB, DTWD1, DTWD2, DTYMK, DUS1L, DUS2, DUS3L, DUS4L, DUSP1, DUSP13B, DUSP15, DUSP22, DUSP23, DUSP28, DUSP3, DUSP7, DUSP8, DVL1, DVL2,
DYM, DYNC1I2, DYNC1LI2, DYNLL1, DYNLRB2, DYRK1A, DYRK1B, E2F1, E2F3, E2F5, E2F6, EARS2, EBI3, EBNA1BP2, EBP, ECE1, ECHDC1, ECHDC2, ECHDC3, ECI2, EDC3, EDC4, EDEM1, EDF1, EEF1A1,
EEF1D, EEF1E1, EEF2, EEF2K, EEPD1, EFCAB10, EFCAB12, EFCAB13, EFCAB14, EFEMP2, EFHB, EFL1, EFTUD2, EGLN2, EGLN3, EGR1, EGR2, EHBP1, EHBP1L1, EHD1, EHD2, EHMT2, EI24, EIF1, EIF1AD,
EIF1AX, EIF1B, EIF2AK4, EIF2B2, EIF2B3, EIF2D, EIF3A, EIF3B, EIF3D, EIF3F, EIF3H, EIF3K, EIF3L, EIF4A1, EIF4A2, EIF4B, EIF4E2, EIF4EBP3, EIF4G1, EIF4H, EIF5, EIF5A, EIF5A2, EIF6, ELAPOR2,
ELF2, ELF4, ELK1, ELL, ELOVL1, ELOVL6, ELOVL7, ELP3, ELP5, ELP6, EMC10, EMC2, EMC9, EME1, EME2, EMID1, EML4, EMP1, EMP2, EN1, EN2, ENC1, ENKD1, ENKUR, ENO1,
ENO2, ENO3, ENOPH1, ENOSF1, ENOX2, ENPP1, ENTPD4, ENTPD7, ENTPD8, ENTR1, EP300, EP400P1, EPB41, EPB41L1, EPB41L4A, EPB41L4B, EPC1, EPC2, EPCAM, EPG5, EPHA1, EPHA2, EPHB6, EPM2A, EPM2AIP1,
EPOR, ERBIN, ERC1, ERCC1, ERCC6, ERCC6L, ERI1, ERLIN1, ERMAP, ERO1B, ERP29, ERVFRD-1, ESF1, ESPNL, ESR2, ESRRA, ESYT1, ETFA, ETFBKMT, ETFRF1, ETNK2, ETS2, ETV1, ETV2, ETV4,
ETV6, EVI5, EVI5L, EVL, EWSR1, EXD2, EXOC1, EXOC3, EXOC3L2, EXOC7, EXOSC3, EXOSC5, EXT1, EXTL1, EXTL2, EXTL3, EYA2, EZR, F12, F2RL3, F8, FAABTP, FAAP100, FAAP20, FAAP24,
FABP6, FABP9, FADD, FADS2, FADS3, FAF1, FAH, FAHD1, FAM110A, FAM111A, FAM114A1, FAM117A, FAM13A, FAM168A, FAM168B, FAM171B, FAM174B, FAM174C, FAM187A, FAM216A, FAM217B, FAM227B, FAM228B, FAM234A, FAM241B,
FAM24B, FAM3C, FAM47E, FAM50A, FAM76A, FAM76B, FAM78A, FAM78B, FAM86C1P, FAM89A, FAM8A1, FAM90A1, FAM91A1, FANCC, FAR1, FARS2, FARSA, FASN, FASTK, FASTKD3, FAXDC2, FBH1, FBL, FBLN2, FBRS,
FBRSL1, FBXL13, FBXL14, FBXL16, FBXL17, FBXL19, FBXL2, FBXL5, FBXL6, FBXO17, FBXO25, FBXO27, FBXO31, FBXO32, FBXO33, FBXO41, FBXO45, FBXO5, FBXO6, FBXO7, FBXW4, FBXW5, FBXW8, FCHO1, FCMR,
FCSK, FDX2, FDXR, FEM1A, FEM1B, FEN1, FER, FEZ1, FGF11, FGFRL1, FGGY, FGR, FHIP2A, FHL3, FIS1, FIZ1, FJX1, FKBP15, FKBP1A, FKBP2, FKBP5, FKBP8, FLAD1, FLCN, FLT4,
FLVCR2, FMC1, FMNL2, FMNL3, FMR1, FN1, FN3K, FNDC3A, FNIP1, FNIP2, FOS, FOSL1, FOXA3, FOXD1, FOXD3, FOXH1, FOXK1, FOXK2, FOXM1, FOXN4, FOXP4, FOXRED1, FOXRED2, FPGS, FRAS1,
FRAT2, FSCN1, FSD2, FSTL3, FTCD, FTCDNL1, FTH1, FTL, FUBP1, FUBP3, FUCA2, FUNDC2, FUOM, FURIN, FUT1, FXYD4, FYRD1, FZD1, FZD9, G3BP2, G6PC3, GAA, GABARAP, GABARAPL1, GABBR1,
GAD1, GADD45B, GADD45G, GAK, GAL, GALC, GALE, GALK2, GALNS, GALNT1, GALNT10, GALNT11, GALNT2, GALNT7, GALT, GAPDH, GAPVD1, GAR1, GAREM2, GARIN5A, GARIN5B, GARNL3, GARS1, GART, GAS2L3,
GATA2, GATA4, GATA5, GATAD1, GATAD2A, GATB, GATC, GATD1, GATM, GBA1, GBX1, GBX2, GCAT, GCFC2, GCGR, GCK, GCN1, GDAP1, GDF1, GDF15, GDF5, GDI2, GDPD5, GEM, GEMIN6,
GEMIN7, GEMIN8, GET3, GET4, GFAP, GFER, GFI1B, GFM1, GFOD1, GFOD2, GGA1, GGA2, GGACT, GGN, GGPS1, GGT1, GH2, GHDC, GHRHR, GID4, GIMAP4, GINS2, GIPC1, GIT1, GIT2,
GK, GK5, GLA, GLB1, GLB1L, GLI1, GLIPR2, GLIS1, GLMP, GLRA3, GLT8D2, GLUD1, GLUL, GLYR1, GM2A, GMDS, GMFB, GMNN, GMPPA, GMPS, GNA11, GNA13, GNAI2, GNAI3, GNAO1,
GNAS, GNAT2, GNAZ, GNB2, GNL2, GNL3L, GNPDA1, GNPDA2, GNPTG, GNS, GOLGA1, GOLGA2, GOLGA5, GOLGA8A, GOLIM4, GOLPH3, GON7, GOPC, GORASP1, GORASP2, GPALPP1, GPAT4, GPATCH2L, GPATCH3, GPBP1L1,
GPC1, GPC2, GPCPD1, GPD1, GPHRA, GPI, GPN3, GPNMB, GPR146, GPR15LG, GPR176, GPR21, GPR35, GPRASP3, GPRC5C, GPS2, GPSM1, GPSM2, GPX4, GRAMD1A, GRAMD4, GRB10, GRHL2, GRHPR, GRID1,
GRIFIN, GRIK4, GRIN1, GRIN3B, GRK1, GRK4, GRK6, GRN, GRPEL1, GRPEL2, GSDMD, GSE1, GSG1L, GSPT1, GSTK1, GSTM2, GSTP1, GTF2A1, GTF2B, GTF2E2, GTF2F1, GTF2H1, GTF2H4, GTF2H5, GTF2I,
GTF2IRD1, GTF3A, GTF3C1, GTF3C2, GTF3C4, GTF3C6, GTPBP2, GTPBP3, GTPBP6, GUF1, GUK1, GUSB, GYG1, GYS1, GZF1, H1-10, H2AC11, H2AZ1, H2AZ2, H2BC17, H2BC26, H2BC4, H3-3A, H3C1, HAAO,
HABP4, HACD3, HACE1, HACL2, HADH, HADHA, HADHB, HAGH, HAPSTR1, HBEGF, HBG1, HBG2, HBP1, HBZ, HCFC1R1, HCFC2, HCRTR1, HDAC1, HDAC2, HDAC4, HDAC5, HDAC6, HDAC7, HDGF, HDGFL2,
HDHD3, HDHD5, HDLBP, HEATR1, HECTD1, HECTD3, HELQ, HEMK2, HERC1, HERC3, HERC5, HERC6, HERPUD1, HES2, HES4, HES6, HEXA, HEY1, HEY2, HEYL, HGH1, HIBADH, HID1, HIF1A, HINFP,
HINT1, HIP1R, HIPK1, HIPK2, HIPK3, HIRA, HIRIP3, HIVEP1, HK2, HLA-DMA, HLF, HMBS, HMCN2, HMGA1, HMGB1, HMGCL, HMGN1, HMGN2, HMGN3, HMGN4, HMGXB3, HMGXB4, HMOX2, HMX3, HNRNPA0,
HNRNPA2B1, HNRNPA3, HNRNPAB, HNRNPD, HNRNPDL, HNRNPF, HNRNPH1, HNRNPH2, HNRNPH3, HNRNPL, HNRNPM, HNRNPUL1, HOMEZ, HOOK3, HOXA1, HOXA7, HOXB2, HOXB3, HOXB6, HOXB7, HOXC10, HOXC12, HOXC13, HOXC4, HOXC5,
HOXC6, HOXC9, HOXD1, HOXD10, HOXD13, HOXD3, HOXD9, HP1BP3, HPCAL1, HPN, HPS1, HPS3, HPS4, HPS5, HPX, HRAS, HRC, HRH3, HS1BP3, HS3ST3A1, HSD11B1L, HSD17B14, HSD17B8, HSDL1, HSF1,
HSF2, HSF4, HSP90AA1, HSP90AB1, HSP90B1, HSPA12B, HSPA1A, HSPA1B, HSPA1L, HSPA8, HSPA9, HSPB1, HSPB9, HSPBAP1, HSPBP1, HSPD1, HSPE1, HSPE1-MOB4, HSPG2, HSPH1, HTATIP2, HTR5A, HUS1, HYAL2, HYI,
HYLS1, HYPK, ICA1, ICA1L, ICAM1, ICAM2, ICAM4, ICAM5, ICE1, IDH3A, IDUA, IER5, IFI30, IFNAR1, IFNGR2, IFT140, IFT38, IFT81, IFT88, IFTAP, IGDCC4, IGF1R, IGF2, IGF2BP1, IGF2BP2,
IGF2BP3, IGF2R, IGFBP6, IGLV1-47, IGLV3-21, IGSF11, IGSF9, IKBKB, IKBKG, IKZF3, IKZF4, IL18R1, IL21R, IL34, IL40, IL4R, IL5, IL5RA, ILDR2, ILF3, ILK, IMMP2L, IMP3, IMP4, IMPA1,
IMPA2, IMPACT, IMPDH1, INF2, ING2, ING5, INHA, INKA2, INO80C, INO80E, INPP5A, INPP5B, INPPL1, INSIG1, INSR, INTS1, INTS15, INTS5, INTS6, INTS6L, INTU, IP6K1, IPMK, IPO11, IPO13,
IPO4, IPO5, IPO7, IQANK1, IQCF5, IQCK, IQCN, IQGAP2, IQSEC1, IRAK4, IREB2, IRF2, IRF3, IRF9, IRS1, IRX4, ISG15, ISG20, ISLR2, ISOC2, IST1, ITGA5, ITGA7, ITGAE, ITGAV,
ITGB1, ITGB1BP1, ITGB4, ITM2A, ITPK1, ITPKA, ITPR1, ITPR3, ITPRID2, IZUMO1, JADE1, JAG1, JAG2, JAK3, JAKMIP1, JARID2, JKAMP, JMJD1C, JMJD6, JMJD8, JMY, JOSD1, JPH1, JRK, JSRP1,
JUNB, JUND, KANK2, KANSL1, KANSL1L, KANSL3, KAT14, KAT2A, KAT2B, KAT5, KAT6A, KAT7, KATNAL2, KATNB1, KATNIP, KAZALD1, KBTBD8, KCMF1, KCNAB1, KCNAB2, KCNB1, KCNE3, KCNG1, KCNH2, KCNH4,
KCNH6, KCNJ11, KCNJ4, KCNK1, KCNK5, KCNN3, KCNQ2, KCTD11, KCTD14, KCTD15, KCTD19, KCTD20, KCTD5, KDF1, KDM2A, KDM2B, KDM3A, KDM4B, KDM4C, KDM6A, KDM6B, KDM7A, KDM8, KEAP1, KEL,
KGD4, KHDRBS1, KHDRBS3, KHK, KHNYN, KHSRP, KIAA0513, KIAA0586, KIAA0753, KIAA1143, KIAA1191, KIAA1328, KIAA1586, KIAA1958, KICS2, KIDINS220, KIF13A, KIF14, KIF15, KIF16B, KIF18B, KIF1A, KIF2A, KIF9, KIFC1,
KIFC2, KIFC3, KISS1R, KLC2, KLF1, KLF10, KLF11, KLF13, KLF15, KLF16, KLF2, KLF3, KLF4, KLF6, KLHDC2, KLHDC3, KLHL12, KLHL21, KLHL22, KLHL24, KLHL28, KLHL30, KLHL32, KLHL42, KLHL5,
KLK1, KLK13, KLK14, KLK8, KLRG1, KMT2A, KMT2B, KMT2C, KMT5A, KNDC1, KNOP1, KPNA1, KPNB1, KRABD3, KREMEN2, KRI1, KRT17, KRT36, KRT8, KRTAP5-7, KSR1, KYAT1, KYAT3, L1CAM, L2HGDH,
L3HYPDH, LACTB2, LAGE3, LAMA5, LAMC3, LAMP1, LAMTOR1, LAMTOR2, LAMTOR3, LAMTOR4, LAMTOR5, LAP3, LAPTM4A, LAPTM4B, LARGE1, LARGE2, LARP1, LARP4B, LARP7, LASP1, LATS1, LATS2, LBH, LBR, LBX2,
LCA5L, LCK, LCN15, LCORL, LDAH, LDB1, LDHA, LDHB, LDLR, LDLRAD1, LDLRAP1, LEFTY2, LEKR1, LEMD2, LEMD3, LETMD1, LFNG, LGALS3, LGALS8, LGALSL, LHX6, LIG3, LIMD1, LIN28B, LIN52,
LIN54, LIN7B, LINC02881, LINGO1, LIPT1, LITAF, LLGL1, LLGL2, LMBR1, LMF1, LMLN, LMNA, LMNB1, LMNTD2, LMTK2, LNPEP, LNPK, LOC441493, LONP1, LONRF1, LONRF3, LOXL3, LPCAT1, LPCAT3, LPCAT4,
LPIN2, LRATD2, LRBA, LRFN4, LRIG3, LRP2BP, LRP3, LRP5L, LRPAP1, LRPPRC, LRRC14B, LRRC27, LRRC36, LRRC37A3, LRRC37B, LRRC56, LRRC58, LRRC71, LRRC8A, LRRC8B, LRRC8D, LRRFIP1, LRRFIP2, LRWD1, LSM1,
LSM14B, LSM5, LSM6, LSP1, LST1, LTAP1, LTBP3, LTBP4, LTBR, LTN1, LTO1, LTV1, LUC7L3, LURAP1, LYAR, LYL1, LYPD6B, LYPLA2, LYPLAL1, LYSET, LZIC, LZTFL1, LZTS2, M6PR, MACIR,
MACROD1, MAD1L1, MAD2L1, MAD2L1BP, MAD2L2, MADD, MAEA, MAEL, MAF1, MAFA, MAFF, MAFG, MAGEA12, MAGI1, MAMDC4, MAN1A1, MAN1B1, MAN2A2, MAN2C1, MANBA, MANF, MAP1B, MAP1LC3B, MAP1S, MAP2K2,
MAP3K11, MAP3K12, MAP3K20, MAP3K3, MAP3K9, MAP4, MAP4K1, MAP4K2, MAP4K3, MAP7D1, MAPK1, MAPK12, MAPK14, MAPK3, MAPK4, MAPK6, MAPK8, MAPKAPK3, MAPKAPK5, MAPRE1, MAPRE2, MARCHF10, MARCHF6, MARCHF8, MARCHF9,
MARF1, MARK2, MARK4, MARS2, MAST1, MAST2, MAST3, MATK, MATR3, MAU2, MAVS, MAX, MAZ, MBD3, MBD6, MBOAT2, MBTD1, MBTPS1, MCC, MCCC1, MCCC2, MCF2L, MCM2, MCM3AP, MCM4,
MCM7, MCM8, MCM9, MCMBP, MCOLN1, MCRIP1, MCRIP2, MDH2, MDM2, MDN1, MEA1, MECR, MED13, MED13L, MED15, MED20, MED22, MED28, MEF2D, MEGF11, MEGF6, MEGF9, MELK, MEPCE, MESP2,
MET, METAP1D, METTL23, METTL26, METTL4, METTL5, METTL8, MEX3D, MFAP3L, MFF, MFHAS1, MFSD1, MFSD11, MFSD12, MGAT1, MGAT2, MGAT4B, MGME1, MGRN1, MIA3, MIB1, MIB2, MICAL2, MICB, MICOS13,
MICU1, MID1IP1, MIDEAS, MIDN, MIEF1, MIEF2, MIEN1, MIER3, MIF, MIGA2, MIIP, MIMS1, MINAR1, MINDY2, MINDY4, MIOS, MIPEP, MITD1, MKLN1, MKNK2, MKRN1, MKRN3, MLC1, MLEC, MLF1,
MLH1, MLLT1, MLLT10, MLPH, MLST8, MLX, MLXIP, MLYCD, MMP11, MMRN2, MMS19, MNT, MNX1, MOAP1, MOB1A, MON1A, MON1B, MON2, MORC2, MORF4L2, MORN1, MOSPD3, MPC1, MPC2, MPDZ,
MPG, MPHOSPH6, MPHOSPH9, MPND, MPO, MPP1, MPP2, MPP3, MPV17, MRFAP1, MRM1, MRM2, MROH5, MROH6, MRPL11, MRPL14, MRPL15, MRPL16, MRPL18, MRPL20, MRPL24, MRPL27, MRPL3, MRPL30, MRPL36
